CDSN (Homo sapiens): relations recorded in curated interaction databases

CDSN interacts with ACE2 (BioGRID) [PMID 34168071, 36153659, 888800000219]; ADH1C (BioGRID) [PMID 33961781]; ADSS2 (BioGRID) [PMID 33961781]; ALDH3A1 (BioGRID) [PMID 33961781]; ANXA2 (BioGRID) [PMID 24981860]; ARG1 (BioGRID) [PMID 24981860]; ASPH (BioGRID) [PMID 32296183]; ATXN1L (BioGRID) [PMID 32296183]; BAG6 (BioGRID) [PMID 32296183]; BANP (BioGRID) [PMID 32296183]; BIRC3 (BioGRID) [PMID 30948266]; BLMH (BioGRID) [PMID 24981860]; C18orf21 (BioGRID) [PMID 33961781]; C1orf146 (BioGRID) [PMID 33961781]; C1orf35 (BioGRID) [PMID 33961781]; CA8 (IntAct/BioGRID) [PMID 28514442]; CASP14 (BioGRID) [PMID 24981860]; CCDC51 (IntAct/BioGRID) [PMID 26186194, 28514442, 33961781]; CCHCR1 (BioGRID) [PMID 32296183]; CCNC (BioGRID) [PMID 33961781]; CCR1 (BioGRID) [PMID 33961781]; CD81 (IntAct) [PMID 26212323]; CEP55 (IntAct/BioGRID) [PMID 25416956, 31515488]; CFAP298 (IntAct/BioGRID) [PMID 26186194, 28514442, 33961781]; CHCHD5 (BioGRID) [PMID 33961781].
CDSN interacts with CSTF2 (BioGRID) [PMID 32296183]; CSTF2T (BioGRID) [PMID 32296183]; CTNNA3 (BioGRID) [PMID 32296183]; CUL4A (BioGRID) [PMID 32235678]; CYLD (BioGRID) [PMID 27591049]; DDX24 (BioGRID) [PMID 35864588]; DEFB106A (BioGRID) [PMID 33961781]; DEFB106B (BioGRID) [PMID 33961781]; DESI1 (BioGRID) [PMID 32296183]; DIPK2A (BioGRID) [PMID 33961781]; DSC1 (BioGRID) [PMID 24981860]; DYNC1H1 (BioGRID) [PMID 33961781]; EIF3F (BioGRID) [PMID 32296183]; ENKD1 (BioGRID) [PMID 32296183]; EPHX4 (BioGRID) [PMID 33961781]; EXOC8 (BioGRID) [PMID 32296183]; FAM9B (BioGRID) [PMID 32296183]; FANCD2 (BioGRID) [PMID 31180492]; FANCG (BioGRID) [PMID 33961781]; FIBIN (BioGRID) [PMID 33961781]; GABARAPL2 (IntAct) [PMID 20562859]; GALNT9 (BioGRID) [PMID 33961781]; GOT1 (BioGRID) [PMID 33961781]; GPATCH2L (IntAct/BioGRID) [PMID 28514442, 33961781]; GSDMA (BioGRID) [PMID 24981860].
CDSN interacts with HDLBP (BioGRID) [PMID 36244648]; HGS (BioGRID) [PMID 32296183]; HNF4A (BIND) [PMID 14988562]; HPCAL4 (BioGRID) [PMID 32296183]; HSPA8 (BioGRID) [PMID 32687490]; IFNA4 (BioGRID) [PMID 33961781]; ITPRIPL1 (BioGRID) [PMID 32296183]; JADE1 (IntAct/BioGRID) [PMID 24981860]; KCNIP3 (BioGRID) [PMID 32296183]; KLK7 (BioGRID) [PMID 15140227]; LCN2 (BioGRID) [PMID 32296183]; LOXL2 (BioGRID) [PMID 31409639]; MMRN1 (IntAct/BioGRID) [PMID 26186194, 28514442, 33961781]; MPG (BioGRID) [PMID 23537643]; MYC (BioGRID) [PMID 29467282]; NCS1 (BioGRID) [PMID 32296183]; NEK2 (BioGRID) [PMID 29863498]; NELFCD (BioGRID) [PMID 32296183]; NFKB1 (IntAct) [PMID 25609649]; OAZ3 (IntAct/BioGRID) [PMID 28514442]; ONECUT1 (BIND) [PMID 14988562]; OR2L13 (BioGRID) [PMID 33961781]; PARVG (BioGRID) [PMID 32296183]; PDPK1 (BioGRID) [PMID 35271311]; PI4KA (IntAct/BioGRID) [PMID 28514442].
CDSN interacts with PI4KAP1 (BioGRID) [PMID 33961781]; PINK1 (BioGRID) [PMID 31300519]; PLVAP (BioGRID) [PMID 32296183]; PML (BioGRID) [PMID 34795231]; POLR2L (BioGRID) [PMID 33961781]; PRKAB2 (BioGRID) [PMID 32296183]; PRSS16 (BioGRID) [PMID 33961781]; PTEN (BioGRID) [PMID 29117568]; RAB9B (BioGRID) [PMID 33961781]; RAF1 (BioGRID) [PMID 36244648]; RECQL4 (BioGRID) [PMID 29229926]; RPP14 (BioGRID) [PMID 33961781]; SCN3B (BioGRID) [PMID 33961781]; SGTA (BioGRID) [PMID 32296183]; SGTB (BioGRID) [PMID 32296183]; SLC35F2 (BioGRID) [PMID 33961781]; SLX4 (IntAct) [PMID 19596235]; SMARCD1 (BioGRID) [PMID 32296183]; SMC3 (BioGRID) [PMID 31010829]; SPRTN (BioGRID) [PMID 33567341]; SPSB4 (BioGRID) [PMID 33961781]; ST8SIA1 (BioGRID) [PMID 33961781]; STX17 (BioGRID) [PMID 33961781]; TGM7 (BioGRID) [PMID 32296183]; THAP4 (BioGRID) [PMID 33961781].
CDSN interacts with TMEM62 (BioGRID) [PMID 33961781]; TNIP1 (BioGRID) [PMID 36898370]; TRIM67 (BioGRID) [PMID 36215168]; TRIM69 (BioGRID) [PMID 32296183]; TRIM8 (BioGRID) [PMID 33961781]; TSGA10 (BioGRID) [PMID 32296183]; UBE2J2 (BioGRID) [PMID 33961781]; UBQLN1 (BioGRID) [PMID 32296183]; UBQLN2 (BioGRID) [PMID 32296183]; UBQLN4 (IntAct/BioGRID/HPRD) [PMID 16713569]; UCHL5 (BioGRID) [PMID 21800051]; USP11 (BioGRID) [PMID 33567341]; VAV1 (IntAct/BioGRID) [PMID 28514442, 33961781]; VSNL1 (BioGRID) [PMID 32296183]; WRAP73 (IntAct/BioGRID) [PMID 24981860]; YWHAQ (BioGRID) [PMID 33961781]; ZC3HC1 (BioGRID) [PMID 33961781]; ZDHHC17 (IntAct/BioGRID) [PMID 24705354]; ZDHHC19 (BioGRID) [PMID 33961781]; ZNF550 (BioGRID) [PMID 33961781]; ZNF598 (BioGRID) [PMID 28685749]; ZRANB1 (BioGRID) [PMID 35944360].